Organism: Homo sapiens
Source: Enrichr library Rummagene kinases
Set type: gene sets mined from supplementary tables of open-access papers
Resource: https://rummagene.com/

Genes (31):
- FLT3 (fms related receptor tyrosine kinase 3)
- FLT4 (fms related receptor tyrosine kinase 4)
- GATA1 (GATA binding protein 1)
- GATA2 (GATA binding protein 2)
- GATA3 (GATA binding protein 3)
- GNAQ (G protein subunit alpha q)
- GNAS (GNAS complex locus)
- HRAS (HRas proto-oncogene, GTPase)
- IDH1 (isocitrate dehydrogenase (NADP(+)) 1)
- IDH2 (isocitrate dehydrogenase (NADP(+)) 2)
- IGF1R (insulin like growth factor 1 receptor)
- IL7R (interleukin 7 receptor)
- JAK1 (Janus kinase 1)
- JAK2 (Janus kinase 2)
- JAK3 (Janus kinase 3)
- KDM5C (lysine demethylase 5C)
- KDM6A (lysine demethylase 6A)
- KDR (kinase insert domain receptor)
- KEAP1 (kelch like ECH associated protein 1)
- KIT (KIT proto-oncogene, receptor tyrosine kinase)
- KRAS (KRas proto-oncogene, GTPase)
- LRP1B (LDL receptor related protein 1B)
- MAP2K1 (mitogen-activated protein kinase kinase 1)
- MAP2K2 (mitogen-activated protein kinase kinase 2)
- MAP2K4 (mitogen-activated protein kinase kinase 4)
- MAP3K1 (mitogen-activated protein kinase kinase kinase 1)
- MDM2 (MDM2 proto-oncogene)
- MED12 (mediator complex subunit 12)
- MEN1 (menin 1)
- MET (MET proto-oncogene, receptor tyrosine kinase)
- MITF (melanocyte inducing transcription factor)

Gene set: PMC5078889-12916 2016 705 MOESM1 ESM.docx-2-FLT1 FLT1
Study: PMC5078889
